# Trachea-mast Cell

Organism: Homo sapiens
Source: Enrichr library Tabula Sapiens
Set type: marker genes of a cell type
Resource: https://tabula-sapiens-portal.ds.czbiohub.org/

Genes (100):
S100A6, RPL38, RPL11, RPL35, FOSB, RPS14, MT-CO1, RPSA, RPL34, MT-ND4, RPL10A, TMSB4X, GLUL, PTMA, FTL, RPL7A, FAU, RPL12, EEF1A1, CD63, RPS25, RPS15, RPL14, RPL35A, RPS11,
RPLP2, RPL7, RPL30, RPS6, SH3BGRL3, RPL32, MT-ND2, MT-ATP6, NFKBIA, RPS15A, RPL19, RPS9, RPS3A, RPL39, ANXA1, VIM, RPL26, RPS21, RPS24, B2M, RPS16, HLA-B, RPL21, HLA-A, RPS28,
RPL13A, RPL6, RPL5, RPS29, FTH1, RPS2, RPS27A, RPS13, H3-3B, RPS5, NACA, RPLP0, RPLP1, RPS18, RPL41, RPL18A, TPT1, RPL3, RPS8, TPSAB1, RPL36, RPL8, JUND, SRGN, RPL37,
S100A4, MT-ND1, RPS23, RPS3, RPL23A, BTG1, CD69, MT-ND3, RPL18, RPS27, RPL28, MT-CYB, GATA2, RPL29, MT-CO3, IFITM2, RPS4X, RPL15, AREG, RPL9, RPS19, MT-CO2, THBS1, RPL37A, RPS7
